# atrioventricular valve morphogenesis

Organism: Homo sapiens
Source: Harmonizome dataset GO Biological Process Annotations 2025
Set type: biological process
Association: gene-biological process associations from curated gene annotations
Measurement: association by literature curation

The process in which the structure of the atrioventricular valve is generated and organized. (Gene Ontology, GO_0003181)

Genes (21):
- SMAD6 (SMAD family member 6)
- BMPR1A (bone morphogenetic protein receptor type 1A)
- SOX4 (SRY-box transcription factor 4)
- ZFPM1 (zinc finger protein, FOG family member 1)
- ADAMTS19 (ADAM metallopeptidase with thrombospondin type 1 motif 19)
- HEYL (hes related family bHLH transcription factor with YRPW motif like)
- NOTCH1 (notch receptor 1)
- GATA4 (GATA binding protein 4)
- SMAD4 (SMAD family member 4)
- SLIT3 (slit guidance ligand 3)
- OLFM1 (olfactomedin 1)
- EFNA1 (ephrin A1)
- ACVR1 (activin A receptor type 1)
- BMPR2 (bone morphogenetic protein receptor type 2)
- BMP2 (bone morphogenetic protein 2)
- AXIN2 (axin 2)
- MDM4 (MDM4 regulator of p53)
- HEY1 (hes related family bHLH transcription factor with YRPW motif 1)
- TGFBR2 (transforming growth factor beta receptor 2)
- HEY2 (hes related family bHLH transcription factor with YRPW motif 2)
- TGFB2 (transforming growth factor beta 2)

Link: http://amigo.geneontology.org/amigo/term/GO:0003181
